negative regulation of cell growth (GO:0030308)
Caenorhabditis elegans, WormEnrichr library GO Biological Process 2018

Set type: genes annotated to a Gene Ontology biological process

Genes (10):
clec-38, egl-4, fsn-1, glo-4, pek-1, png-1, ppm-2, rpm-1, sax-1, unc-119
